# chemical compound accumulation: decreased (rhodamine 6G)

Organism: Nakaseomyces glabratus CBS 138
Source: Candida Genome Database phenotype annotations

Genes whose perturbation gives this phenotype (1):
- PDR1 (drug-responsive transcription factor PDR1): overexpression, haploid, classical genetics PMID:16569856

Parent terms: is a chemical compound accumulation: decreased
